otic vesicle formation
Mus musculus, Gene Ontology annotations

The process resulting in the transition of the otic placode into the otic vesicle, a transient embryonic structure formed during development of the vertebrate inner ear.

Identifier: GO:0030916
Synonyms: otocyst biosynthesis; otocyst formation
Parent terms: is a epithelial tube formation; part of otic vesicle morphogenesis
Aspect: biological process
Evidence codes: IEP expression pattern; IGI genetic interaction; IMP mutant phenotype; ISS sequence or structural similarity; TAS traceable author statement

Genes annotated directly (8):
- Fgf8 (fibroblast growth factor 8): acts upstream of or within, IGI with Fgf3 (results in formation of otocyst) PMID:17601531 | involved in, TAS PMID:22235191
- Cep290 (centrosomal protein 290): involved in, ISS
- Fgf10 (fibroblast growth factor 10): acts upstream of or within, IGI with Fgf3 (results in formation of inner ear) PMID:14623822 | involved in, TAS PMID:22235191
- Tcap (titin-cap): involved in, IEP PMID:9817758
- Fgfr2 (fibroblast growth factor receptor 2): acts upstream of or within, IMP PMID:9435295 | involved in, TAS PMID:22235191
- Fgf3 (fibroblast growth factor 3): acts upstream of or within, IGI with Fgf10 (results in formation of otocyst) PMID:17601531; IGI with Fgf8 (results in formation of otocyst) PMID:17601531 | involved in, TAS PMID:22235191
- Hesx1 (homeobox gene expressed in ES cells): acts upstream of or within, IMP (results in formation of otocyst) PMID:9620767
- Sox9 (SRY (sex determining region Y)-box 9): acts upstream of or within, IMP (results in formation of otic pit) PMID:18377888
